Organism: Bos taurus
Source: Gene Ontology annotations
Aspect: biological process
Evidence codes: IEA electronic annotation

Genes annotated directly: involved in, IEA (10):
- NOTCH1 (notch receptor 1)
- HEYL (hes related family bHLH transcription factor with YRPW motif like)
- ROBO2 (roundabout guidance receptor 2)
- ADAMTS5 (ADAM metallopeptidase with thrombospondin type 1 motif 5)
- JAG1 (jagged canonical Notch ligand 1)
- STRA6 (signaling receptor and transporter of retinol STRA6)
- NOTCH2 (notch receptor 2)
- BMP4 (bone morphogenetic protein 4)
- ADAMTS19 (ADAM metallopeptidase with thrombospondin type 1 motif 19)
- SMAD2 (SMAD family member 2)

Further genes annotated to more specific terms (2):
- GJA5 (gap junction protein alpha 5)
- TBX20 (T-box transcription factor 20)

GO term: pulmonary valve morphogenesis
The process in which the structure of the pulmonary valve is generated and organized.
Identifier: GO:0003184
Parent terms: is a heart valve morphogenesis; part of pulmonary valve development
Child terms with annotated genes: pulmonary valve formation (2)
